P6.pppr
Caenorhabditis elegans, Alliance of Genome Resources curated wild-type expression

Right daughter cell of P6.ppp, fuses into hermaphrodite vulE syncytium.

Identifier: WBbt:0004449
Parent terms: is a vulval syncytia precursor

Genes expressed here (4):
- egl-17 (uncharacterized protein): (Nematoda Life Stage, in situ reporter) PMID:12710960
- lag-2 (Protein lag-2): (Nematoda Life Stage, in situ reporter) PMID:21596897
- nhr-57 (Nuclear hormone receptor family member nhr-57): (Nematoda Life Stage, in situ reporter) PMID:31126994
- zmp-1 (Matrix metalloproteinase-A): (Nematoda Life Stage, in situ reporter) PMID:11060231
